Relations of Homo sapiens RNF141 in curated interaction databases, through Pathway Commons

RNF141 interacts with CST1 (BioGRID) [PMID 33961781]; CST4 (BioGRID) [PMID 33961781]; DTX3 (IntAct/BioGRID) [PMID 22493164]; ELAVL1 (BioGRID) [PMID 19322201]; KRAS (BioGRID) [PMID 34345014]; MAP3K1 (BioGRID) [PMID 25260751]; MAX (BIND) [PMID 12808131]; MVK (IntAct/BioGRID) [PMID 32296183]; MYC (BIND) [PMID 12808131]; PLK3 (IntAct/BioGRID) [PMID 32296183]; PPIA (BioGRID) [PMID 33961781]; SMURF1 (BIND/HPRD) [PMID 15761153]; TRIM24 (IntAct/BioGRID) [PMID 22493164]; TRIM8 (IntAct/BioGRID) [PMID 22493164]; UBA1 (IntAct) [PMID 25260751]; UBE2N (IntAct) [PMID 25260751]; UBE2V1 (IntAct) [PMID 25260751]; ZG16B (BioGRID) [PMID 33961781].